Structure: head (part 3 of 4)
Species: Mus musculus
Database: Alliance of Genome Resources curated wild-type expression
Identifier: EMAPA:31858
Parent terms: is a body region; part of craniocervical region
Child terms with annotated genes: future brain (9282); head mesenchyme (882); ear (3191); eye (6731); nose (4024); brain (11319); cranium (2063); cranial muscle (232); face (2830); future pituitary (165); head bone (1215); head blood vessel (106); head skin (66); head surface ectoderm (255); craniofacial suture (67)
Aspect: anatomical structure
Further genes annotated only to more specific terms: 11067

Genes expressed here, continued:
- Mex3c (mex3 RNA binding family member C): (TS21, RNA in situ) PMID:15618518
- Mfng: (TS20, northern) PMID:10341080; (TS14, RNA in situ) PMID:9187150
- Mgat3: (TS22, northern) PMID:11986323; (TS23, northern) PMID:11986323; 6 more
- Mgrn1: (TS21, RNA in situ) PMID:15618518
- Mia3: (TS14, RNA in situ) PMID:15183315; (TS18, RNA in situ) PMID:15183315; 2 more
- Mib1: (TS15, RNA in situ) PMID:15824097; (TS17, RNA in situ) PMID:15824097
- Mib2: (TS17, RNA in situ) PMID:15824097
- Mid1: (TS27, RNA in situ) PMID:15618518; (TS19, RT-PCR) PMID:26788540; 5 more
- Mid2: (TS21, RT-PCR) PMID:26788540; (TS17, RT-PCR) PMID:26788540; 4 more
- Mip: (TS23, RT-PCR) PMID:17377981; (TS20, RT-PCR) PMID:12097863; 3 more
- Mir200c: (TS22, RNA in situ) PMID:26864490; (TS21, RNA in situ) PMID:26864490
- Mir205: (TS20, knock-in reporter) PMID:24116130
- Mir24-1: (TS21, RNA in situ) PMID:27471470; (TS20, RNA in situ) PMID:27471470
- Mir666 (microRNA 666): (TS20, RNA in situ) PMID:27471470; (TS21, RNA in situ) PMID:27471470
- Mitf: (TS26, RT-PCR) PMID:12652657
- Mki67: (TS23, immunohistochemistry) PMID:16534625
- Mkrn2: (TS21, RNA in situ) PMID:15618518
- Mkx: (TS19, RT-PCR) PMID:16426902
- Mlc1: (TS17, RT-PCR) PMID:16893423
- Mlkl: (TS24, western) PMID:29203883
- Mllt6: (TS23, northern) PMID:12438746
- Mlxip: (TS21, RNA in situ) PMID:15618518
- Mlxipl: (TS21, RNA in situ) PMID:15618518
- Mmp11: (TS25, RNA in situ) PMID:7743938; (TS21, RNA in situ) PMID:7743938; 5 more
- Mmp14: (TS17, RT-PCR) PMID:25664857
- Mmp1a: (TS17, RT-PCR) PMID:25664857
- Mmp3: (TS17, RNA in situ) PMID:14720510; (TS17, RT-PCR) PMID:25664857
- Mmp9: (TS23, RNase protection) PMID:7493406
- Mnt: (TS21, RNA in situ) PMID:15618518
- Mnx1: (TS27, RNA in situ) PMID:15618518; (TS21, RNA in situ) PMID:15618518
- Mrpl24: (TS21, RNA in situ) PMID:15618518; (TS27, RNA in situ) PMID:15618518
- Mrpl40: (TS15, RNA in situ) PMID:9790763; (TS17, RNA in situ) PMID:9790763
- Mrps17: (TS27, RNA in situ) PMID:15618518; (TS21, RNA in situ) PMID:15618518
- Msh4: (TS20, RT-PCR) PMID:15527976
- Msx1: (TS21, RT-PCR) PMID:16157866; (TS21, RNA in situ) PMID:15618518; 11 more
- Msx1os: (TS23, RT-PCR) PMID:16157866; (TS24, RT-PCR) PMID:16157866; 6 more
- Msx2: (TS21, RNA in situ) PMID:15618518; (TS27, RNA in situ) PMID:15618518; 1 more
- Msx3: (TS17, RT-PCR) PMID:16893423; (TS27, RNA in situ) PMID:15618518; 1 more
- Mta1: (TS21, RNA in situ) PMID:15618518
- Mta2: (TS21, RNA in situ) PMID:15618518; (TS27, RNA in situ) PMID:15618518
- Mterf3: (TS21, RNA in situ) PMID:15618518
- Mtf1: (TS21, RNA in situ) PMID:15618518
- Mthfd1 (methylenetetrahydrofolate dehydrogenase (NADP+ dependent), methenyltetrahydrofolate cyclohydrolase, formyltetrahydrofolate synthase): (TS15, RNA in situ) PMID:15342116
- Mthfd2: (TS21, RT-PCR) PMID:18228065; (TS15, RNA in situ) PMID:15342116
- Mtmr2: (TS17, RT-PCR) PMID:11867209
- Mustn1: (TS15, RNA in situ) PMID:19410023
- Mxd3: (TS21, RNA in situ) PMID:15618518; (TS27, RNA in situ) PMID:15618518
- Mxi1 (MAX interactor 1, dimerization protein): (TS21, RNA in situ) PMID:15618518
- Myb: (TS21, RNA in situ) PMID:15618518; (TS27, RNA in situ) PMID:15618518; 1 more
- Mybl1: (TS21, RNA in situ) PMID:15618518
- Mybl2: (TS27, RNA in situ) PMID:15618518; (TS21, RNA in situ) PMID:15618518
- Myc: (TS27, RNA in situ) PMID:15618518; (TS15, RNA in situ) PMID:30642836; 4 more
- Mycl: (TS27, RNA in situ) PMID:15618518; (TS21, RNA in situ) PMID:15618518
- Myf5: (TS21, RNA in situ) PMID:15618518; (TS20, RT-PCR) PMID:33527978; 1 more
- Myh7: (TS20, RT-PCR) PMID:24249052; (TS17, RT-PCR) PMID:24249052; 1 more
- Myl3: (TS13, RT-PCR) PMID:24249052; (TS17, RT-PCR) PMID:24249052; 1 more
- Myl4: (TS17, RT-PCR) PMID:15690355
- Mynn: (TS21, RNA in situ) PMID:15618518
- Myo10: (TS13, knock-in reporter) PMID:30679680; (TS15, knock-in reporter) PMID:30679680
- Myo15a: (TS27, RT-PCR) PMID:9703981
- Myoc: (TS21, northern) PMID:10320784; (TS17, northern) PMID:10320784
- Myod1: (TS20, RT-PCR) PMID:33527978; (TS21, RNA in situ) PMID:22987640; 2 more
- Myog: (TS21, RNA in situ) PMID:15618518; (TS19, RT-PCR) PMID:10559491; 2 more
- Myt1: (TS17, RT-PCR) PMID:24214099; (TS17, RT-PCR) PMID:24249052; 4 more
- Myt1l: (TS17, RT-PCR) PMID:24214099; (TS21, RNA in situ) PMID:15618518; 1 more
- Naca: (TS24, RT-PCR) PMID:25313962
- Naip5: (TS21, RNA in situ) PMID:15618518
- Nars1: (TS21, RT-PCR) PMID:18228065
- Nat2 (N-acetyltransferase 2 (arylamine N-acetyltransferase)): (TS20, knock-in reporter) PMID:12815365
- Ncam1: (TS21, western) PMID:10781944; (TS28, western) PMID:23090063
- Ncapd2: (TS13, RT-PCR) PMID:20589882; (TS14, RT-PCR) PMID:20589882
- Ncoa1: (TS27, RNA in situ) PMID:15618518; (TS21, RNA in situ) PMID:15618518
- Ncor2: (TS21, RNA in situ) PMID:10097068
- Ndn: (TS20, RT-PCR) PMID:39738558; (TS20, RT-PCR) PMID:9412790
- Ndrg1: (TS21, RNA in situ) PMID:15618518; (TS27, RNA in situ) PMID:15618518
- Ndrg2: (TS27, RNA in situ) PMID:15618518; (TS21, RNA in situ) PMID:15618518
- Ndrg3: (TS21, RNA in situ) PMID:15618518; (TS27, RNA in situ) PMID:15618518
- Ndrg4: (TS27, RNA in situ) PMID:15618518; (TS21, RNA in situ) PMID:15618518
- Ndufb11: (TS20, RNA in situ) PMID:16962385
- Nedd1: (TS16, northern) PMID:1378265; (TS18, northern) PMID:1378265
- Nedd4: (TS18, northern) PMID:1378265; (TS16, northern) PMID:1378265
- Nedd8: (TS18, northern) PMID:1378265; (TS16, northern) PMID:1378265
- Nek1: (TS20, western) PMID:16603261
- Nell1: (TS24, western) PMID:25376942; (TS27, western) PMID:25376942; 1 more
- Nes (nestin): (TS20, RNA in situ) PMID:29445893; (TS25, immunohistochemistry) PMID:26712358; 2 more
- Neurl1a (neuralized E3 ubiquitin protein ligase 1A): (TS20, RNA in situ) PMID:11997106
- Neurod1: (TS27, RNA in situ) PMID:15618518; (TS16, northern) PMID:8660336; 2 more
- Neurod2: (TS21, RNA in situ) PMID:15618518; (TS27, RNA in situ) PMID:15618518
- Neurod4 (neurogenic differentiation 4): (TS21, RNA in situ) PMID:15618518; (TS27, RNA in situ) PMID:15618518
- Neurod6: (TS21, RNA in situ) PMID:15618518; (TS27, RNA in situ) PMID:15618518
- Neurog1 (neurogenin 1): (TS21, western) PMID:10781944
- Neurog2: (TS21, western) PMID:10781944
- Neurog3: (TS27, RNA in situ) PMID:15618518; (TS21, RNA in situ) PMID:15618518
- Nfatc1: (TS21, RNA in situ) PMID:15618518; (TS27, RNA in situ) PMID:15618518
- Nfatc3: (TS21, RNA in situ) PMID:15618518
- Nfatc4: (TS21, RNA in situ) PMID:15618518
- Nfe2: (TS21, RNA in situ) PMID:15618518
- Nfe2l1: (TS21, RNA in situ) PMID:15618518; (TS27, RNA in situ) PMID:15618518
- Nfe2l2: (TS21, RNA in situ) PMID:15618518
- Nfia: (TS27, RNA in situ) PMID:15618518; (TS21, RNA in situ) PMID:15618518
- Nfib (nuclear factor I/B): (TS21, RNA in situ) PMID:15618518; (TS27, RNA in situ) PMID:15618518
- Nfic: (TS27, RNA in situ) PMID:15618518; (TS21, RNA in situ) PMID:15618518
- Nfix: (TS21, RNA in situ) PMID:15618518; (TS27, RNA in situ) PMID:15618518
- Nfkb1: (TS21, RT-PCR) PMID:8138038; (TS21, RNA in situ) PMID:15618518; 2 more
- Nfkbie: (TS27, RNA in situ) PMID:15618518
- Nfyc: (TS21, RNA in situ) PMID:15618518
- Nhlh1: (TS21, RNA in situ) PMID:15618518; (TS27, RNA in situ) PMID:15618518; 1 more
- Nhlh2: (TS21, RNA in situ) PMID:15618518; (TS27, RNA in situ) PMID:15618518; 1 more
- Nin: (TS20, knock-in reporter) PMID:24194600
- Nkain1: (TS17, RNA in situ) PMID:15031102
- Nkd1: (TS24, RNA in situ) PMID:15226823; (TS17, RT-PCR) PMID:16893423
- Nkx1-2: (TS21, RNA in situ) PMID:15618518; (TS27, RNA in situ) PMID:15618518
- Nkx2-1 (NK2 homeobox 1): (TS27, RNA in situ) PMID:15618518; (TS20, RNase protection) PMID:1346742; 1 more
- Nkx2-2: (TS21, RNA in situ) PMID:15618518; (TS22, northern) PMID:1346742; 3 more
- Nkx2-9: (TS15, RT-PCR) PMID:9545546; (TS21, RNA in situ) PMID:15618518
- Nkx3-1: (TS21, RNA in situ) PMID:15618518
- Nkx6-1: (TS21, RNA in situ) PMID:15618518; (TS27, RNA in situ) PMID:15618518
- Nkx6-3: (TS27, RNA in situ) PMID:15618518
- Nog: (TS12, RNA in situ) PMID:20730911; (TS12, RT-PCR) PMID:12397106; 1 more
- Nom1: (TS19, RT-PCR) PMID:25252942
- Notch3: (TS12, RNA in situ) PMID:8645602
- Nova1: (TS17, RT-PCR) PMID:22258141; (TS19, RT-PCR) PMID:22258141; 1 more
- Npas1: (TS21, RNA in situ) PMID:15618518; (TS27, RNA in situ) PMID:15618518
- Npas3: (TS21, RNA in situ) PMID:15618518
- Npy: (TS21, RT-PCR) PMID:18228065
- Nr0b1: (TS21, RNA in situ) PMID:15618518; (TS27, RNA in situ) PMID:15618518
- Nr0b2: (TS27, RNA in situ) PMID:15618518; (TS21, RNA in situ) PMID:15618518
- Nr1d1: (TS27, RNA in situ) PMID:15618518; (TS21, RNA in situ) PMID:15618518
- Nr1h2 (nuclear receptor subfamily 1, group H, member 2): (TS21, RNA in situ) PMID:15618518; (TS27, RNA in situ) PMID:15618518
- Nr1h3: (TS21, RNA in situ) PMID:15618518
- Nr1h4: (TS21, RNA in situ) PMID:15618518; (TS27, RNA in situ) PMID:15618518
- Nr1i2: (TS21, RNA in situ) PMID:15618518
- Nr1i3: (TS21, RNA in situ) PMID:15618518; (TS27, RNA in situ) PMID:15618518
- Nr2c1: (TS25, immunohistochemistry) PMID:26712358; (TS21, RNA in situ) PMID:15618518
- Nr2c2: (TS21, RNA in situ) PMID:15618518; (TS27, RNA in situ) PMID:15618518
- Nr2e1: (TS21, RNA in situ) PMID:15618518; (TS27, RNA in situ) PMID:15618518
- Nr2f1: (TS21, RNA in situ) PMID:15618518; (TS27, RNA in situ) PMID:15618518
- Nr2f2: (TS20, RNA in situ) PMID:41253813; (TS19, RNA in situ) PMID:41253813; 3 more
- Nr2f6: (TS21, RNA in situ) PMID:15618518; (TS27, RNA in situ) PMID:15618518
- Nr3c1: (TS27, RNA in situ) PMID:15618518; (TS21, RNA in situ) PMID:15618518
- Nr3c2: (TS21, RNA in situ) PMID:15618518; (TS27, RNA in situ) PMID:15618518
- Nr4a1: (TS21, RNA in situ) PMID:15618518; (TS27, RNA in situ) PMID:15618518
- Nr4a2: (TS21, RNA in situ) PMID:15618518; (TS27, RNA in situ) PMID:15618518
- Nr4a3: (TS27, RNA in situ) PMID:15618518; (TS21, RNA in situ) PMID:15618518
- Nr5a1: (TS27, RNA in situ) PMID:15618518; (TS21, RNA in situ) PMID:15618518
- Nr6a1: (TS13, RT-PCR) PMID:24249052; (TS17, RT-PCR) PMID:24249052; 3 more
- Nras: (TS19, RNA in situ) PMID:15558479
- Nsd1 (nuclear receptor-binding SET-domain protein 1): (TS21, RNA in situ) PMID:15618518; (TS27, RNA in situ) PMID:15618518
- Nsd2: (TS17, RNA in situ) PMID:15031102
- Nsf: (TS27, northern) PMID:8013662; (TS17, northern) PMID:8013662; 5 more
- Nsmce3: (TS20, RT-PCR) PMID:11782285
- Ntn5: (TS25, RNA in situ) PMID:26858598; (TS19, RNA in situ) PMID:26858598
- Ntrk1: (TS21, northern) PMID:2379826; (TS20, northern) PMID:2379826; 4 more
- Ntrk2: (TS20, northern) PMID:2171894; (TS15, northern) PMID:2171894; 8 more
- Ntrk3: (TS17, RNase protection) PMID:8223273; (TS20, RNase protection) PMID:8223273; 3 more
- Numb: (TS26, western) PMID:11922143
- Nxf2: (TS21, RT-PCR) PMID:11566096; (TS19, RT-PCR) PMID:11566096
- Nxf7: (TS19, RT-PCR) PMID:11566096; (TS21, RT-PCR) PMID:11566096
- Nxn (nucleoredoxin): (TS20, knock-in reporter) PMID:24194600
- Olfm1: (TS21, RT-PCR) PMID:21228389; (TS24, RT-PCR) PMID:21228389
- Olfm2: (TS21, RT-PCR) PMID:21228389; (TS24, RT-PCR) PMID:21228389
- Olfm3: (TS21, RT-PCR) PMID:21228389; (TS24, RT-PCR) PMID:21228389
- Olig1: (TS21, RNA in situ) PMID:15618518; (TS27, RNA in situ) PMID:15618518
- Olig2: (TS27, RNA in situ) PMID:15618518; (TS21, RT-PCR) PMID:23415800; 1 more
- Olig3 (oligodendrocyte transcription factor 3): (TS21, RNA in situ) PMID:15618518; (TS27, RNA in situ) PMID:15618518
- Onecut1: (TS21, RNA in situ) PMID:15618518
- Opa3: (TS25, RT-PCR) PMID:21613372; (TS19, RNA in situ) PMID:27106103; 4 more
- Opcml: (TS20, RNA in situ) PMID:39349721
- Or10a4: (TS16, RT-PCR) PMID:20668191
- Or3a4: (TS16, RT-PCR) PMID:20668191
- Or4e5: (TS15, RT-PCR) PMID:20668191; (TS14, RT-PCR) PMID:20668191; 1 more
- Or5d44: (TS16, RT-PCR) PMID:20668191
- Or7d9: (TS15, RT-PCR) PMID:20668191; (TS14, RT-PCR) PMID:20668191; 1 more
- Or8b4 (olfactory receptor family 8 subfamily B member 4): (TS14, RT-PCR) PMID:20668191; (TS15, RT-PCR) PMID:20668191; 1 more
- Osr1: (TS21, RNA in situ) PMID:15618518; (TS27, RNA in situ) PMID:15618518
- Osr2: (TS27, RNA in situ) PMID:23872338; (TS27, RNA in situ) PMID:15618518; 2 more
- Otp: (TS21, RNA in situ) PMID:15618518; (TS27, RNA in situ) PMID:15618518
- Otub1: (TS27, RNA in situ) PMID:15618518; (TS21, RNA in situ) PMID:15618518
- Otx1: (TS17, RNase protection) PMID:10068635; (TS17, western) PMID:10068635; 1 more
- Otx2: (TS17, immunohistochemistry) PMID:11731460; (TS14, knock-in reporter) PMID:7588062; 9 more
- Oxtr: (TS22, RT-PCR) PMID:24391757; (TS20, knock-in reporter) PMID:24194600
- P3h1: (TS17, RNA in situ) PMID:18798549; (TS19, RNA in situ) PMID:18798549; 1 more
- P3h3 (prolyl 3-hydroxylase 3): (TS15, RNA in situ) PMID:18798549
- Paf1: (TS21, RNA in situ) PMID:15618518
- Pafah1b1: (TS16, western) PMID:10491172; (TS14, western) PMID:10491172; 1 more
- Pag1: (TS20, RT-PCR) PMID:21915273
- Pak4: (TS16, western) PMID:22173944
- Pald1: (TS15, knock-in reporter) PMID:22354871
- Panx1: (TS19, RT-PCR) PMID:26453396; (TS20, RT-PCR) PMID:26453396; 1 more
- Pappa: (TS26, RT-PCR) PMID:21586553
- Pappa2: (TS26, RT-PCR) PMID:21586553
- Parp1: (TS24, western) PMID:29203883
- Patz1 (POZ (BTB) and AT hook containing zinc finger 1): (TS21, RNA in situ) PMID:15618518
- Pax1: (TS19, RNA in situ) PMID:8155581; (TS21, RNA in situ) PMID:15618518; 3 more
- Pax2: (TS19, western) PMID:20221250; (TS21, RNA in situ) PMID:15618518; 1 more
- Pax3: (TS20, RNA in situ) PMID:2022185; (TS21, RNA in situ) PMID:15618518; 6 more
- Pax4: (TS21, RNA in situ) PMID:15618518; (TS27, RNA in situ) PMID:15618518
- Pax5: (TS21, RNA in situ) PMID:15618518; (TS27, RNA in situ) PMID:15618518
- Pax6: (TS15, RT-PCR) PMID:25664857; (TS14, RNA in situ) PMID:11105055; 6 more
- Pax7: (TS19, RT-PCR) PMID:8943322; (TS21, RNA in situ) PMID:15618518; 1 more
- Pax8: (TS23, RNase protection) PMID:8413205; (TS22, RNase protection) PMID:8413205; 3 more
- Pax9: (TS17, RNA in situ) PMID:7649395; (TS19, RNA in situ) PMID:7649395; 2 more
- Pbx1: (TS21, RNA in situ) PMID:15618518; (TS27, RNA in situ) PMID:15618518; 1 more
- Pbx2: (TS21, RNA in situ) PMID:15618518
- Pbx3: (TS27, RNA in situ) PMID:15618518; (TS21, RNA in situ) PMID:15618518; 1 more
- Pcdhga12: (TS18, northern) PMID:10403819
- Pcgf1: (TS21, RNA in situ) PMID:15618518
- Pcgf2: (TS25, northern) PMID:9009205; (TS23, northern) PMID:9009205; 2 more
- Pcgf3: (TS21, RNA in situ) PMID:15618518
- Pclaf: (TS17, RNA in situ) PMID:16815099
- Pcna (proliferating cell nuclear antigen): (TS19, RT-PCR) PMID:20097160; (TS19, immunohistochemistry) PMID:18265020; 1 more
- Pcnt: (TS23, RNA in situ) PMID:16534625
- Pcp4: (TS16, RT-PCR) PMID:8914602
- Pcsk6: (TS17, RNA in situ) PMID:9291583; (TS20, RNA in situ) PMID:9291583
- Pctp: (TS23, RNase protection) PMID:8645232; (TS24, RNase protection) PMID:8645232; 3 more
- Pdcd1lg2: (TS28, western) PMID:23090063
- Pdcd6ip: (TS15, immunohistochemistry) PMID:37573008; (TS17, immunohistochemistry) PMID:37573008
- Pdgfra: (TS13, RT-PCR) PMID:23261931; (TS17, RNA in situ) PMID:9763477; 1 more
- Pdha1 (pyruvate dehydrogenase E1 alpha 1): (TS23, immunohistochemistry) PMID:7510589
- Pdlim3: (TS21, RNA in situ) PMID:15618518; (TS27, RNA in situ) PMID:15618518
- Pdlim4 (PDZ and LIM domain 4): (TS27, RNA in situ) PMID:15618518; (TS21, RNA in situ) PMID:15618518
- Pdzk1: (TS26, RT-PCR) PMID:12652657
- Pecam1: (TS14, immunohistochemistry) PMID:25009997; (TS14, immunohistochemistry) PMID:12879075; 3 more
- Peg3: (TS22, RT-PCR) PMID:24391757; (TS27, RNA in situ) PMID:15618518; 1 more
- Penk: (TS20, knock-in reporter) PMID:24194600
- Per1: (TS13, RT-PCR) PMID:15799026; (TS21, RNA in situ) PMID:15618518
- Per2: (TS21, RNA in situ) PMID:15618518
- Per3: (TS27, RNA in situ) PMID:15618518; (TS21, RNA in situ) PMID:15618518
- Pex16: (TS19, RT-PCR) PMID:37569637
- Pex19: (TS19, RT-PCR) PMID:37569637
- Pex2: (TS20, northern) PMID:10504404; (TS22, northern) PMID:10504404
- Pex3: (TS19, RT-PCR) PMID:37569637
- Phactr3: (TS20, northern) PMID:16974080; (TS25, northern) PMID:16974080; 1 more
- Phc1: (TS23, northern) PMID:9009205; (TS25, northern) PMID:9009205; 3 more
- Phf10: (TS27, RNA in situ) PMID:15618518; (TS21, RNA in situ) PMID:15618518
- Phf13: (TS13, RT-PCR) PMID:15799026
- Phf19: (TS21, RNA in situ) PMID:15618518
- Phf21a: (TS27, RNA in situ) PMID:15618518; (TS21, RNA in situ) PMID:15618518
- Phf21b: (TS21, RNA in situ) PMID:15618518; (TS27, RNA in situ) PMID:15618518
- Phgdh: (TS21, western) PMID:14645240
- Phip: (TS21, RNA in situ) PMID:15618518
- Phox2a: (TS27, RNA in situ) PMID:15618518; (TS21, RNA in situ) PMID:15618518
- Phox2b: (TS21, RNA in situ) PMID:15618518; (TS27, RNA in situ) PMID:15618518
- Phtf1: (TS21, RNA in situ) PMID:15618518
- Phyh: (TS19, northern) PMID:11171065
- Pianp: (TS20, RT-PCR) PMID:39738558
- Pias2: (TS23, northern) PMID:9256341
- Pias3: (TS21, RNA in situ) PMID:15618518
- Pip: (TS23, RT-PCR) PMID:12890565; (TS22, RT-PCR) PMID:12890565; 1 more
- Pitx2: (TS13, RNA in situ) PMID:10585561; (TS13, RNA in situ) PMID:31887266; 15 more
- Pitx3: (TS19, RT-PCR) PMID:11247667; (TS27, RT-PCR) PMID:11247667; 2 more
- Pja1: (TS21, RNA in situ) PMID:15618518
- Pkd1: (TS17, RNA in situ) PMID:10213389
- Pknox1: (TS27, RNA in situ) PMID:15618518; (TS21, RNA in situ) PMID:15618518
- Plag1: (TS21, RNA in situ) PMID:15618518
- Plagl1 (pleiomorphic adenoma gene-like 1): (TS21, knock-in reporter) PMID:15647320; (TS20, RNA in situ) PMID:11578877
- Plagl2: (TS21, RNA in situ) PMID:15618518
- Plet1: (TS15, RNA in situ) PMID:17576135
- Plin4: (TS22, RT-PCR) PMID:24391757
- Plod1: (TS22, RT-PCR) PMID:11157981
- Plod2 (procollagen lysine, 2-oxoglutarate 5-dioxygenase 2): (TS22, RT-PCR) PMID:11157981
- Plp1: (TS18, RT-PCR) PMID:1374119
- Plpp3: (TS13, knock-in reporter) PMID:19123136
- Plxna1: (TS21, RNA in situ) PMID:15618518; (TS27, RNA in situ) PMID:15618518
- Plxnc1: (TS21, RNA in situ) PMID:15618518; (TS27, RNA in situ) PMID:15618518
- Pmp22: (TS24, RNA in situ) PMID:8847735
- Pms1: (TS21, RNA in situ) PMID:15618518
- Pnpla6: (TS24, northern) PMID:10640712; (TS22, northern) PMID:10640712
- Pof1b: (TS21, RT-PCR) PMID:17123869
- Pole3: (TS27, RNA in situ) PMID:15618518; (TS21, RNA in situ) PMID:15618518
- Polr3k: (TS21, RNA in situ) PMID:15618518
- Pomc: (TS15, RT-PCR) PMID:16920405; (TS23, RT-PCR) PMID:16920405; 4 more
- Pomt1 (protein-O-mannosyltransferase 1): (TS20, RNA in situ) PMID:17456771
- Porcn: (TS14, RNA in situ) PMID:21554866
- Postn: (TS27, western) PMID:15042709; (TS28, western) PMID:15042709; 8 more
- Pou2af1: (TS21, RNA in situ) PMID:15618518
- Pou2f1: (TS13, RNA in situ) PMID:17140559; (TS21, RNA in situ) PMID:15618518
- Pou2f2: (TS21, RNA in situ) PMID:15618518
- Pou2f3: (TS21, RNA in situ) PMID:15618518
- Pou3f1: (TS21, RNA in situ) PMID:15618518; (TS27, RNA in situ) PMID:15618518; 1 more
- Pou3f2: (TS27, RNA in situ) PMID:15618518; (TS21, RNA in situ) PMID:15618518
- Pou3f3: (TS21, RNA in situ) PMID:15618518; (TS27, RNA in situ) PMID:15618518
- Pou3f4: (TS21, RNA in situ) PMID:15618518; (TS27, RNA in situ) PMID:15618518
- Pou4f1: (TS23, RT-PCR) PMID:8290353; (TS22, RNase protection) PMID:7904822; 15 more
- Pou4f2: (TS21, RT-PCR) PMID:8290353; (TS22, RNase protection) PMID:7904822; 9 more
- Pou4f3: (TS21, RT-PCR) PMID:8290353; (TS25, RT-PCR) PMID:8290353; 4 more
- Pou5f1: (TS21, RNA in situ) PMID:15618518; (TS21, RT-PCR) PMID:16990585; 1 more
- Pou5f2: (TS21, RNA in situ) PMID:15618518; (TS27, RNA in situ) PMID:15618518
- Pou6f1: (TS21, RNA in situ) PMID:15618518; (TS27, RNA in situ) PMID:15618518
- Pparg: (TS22, RT-PCR) PMID:24391757
- Ppargc1a: (TS19, RT-PCR) PMID:37569637
- Ppia: (TS22, northern) PMID:9559670; (TS20, northern) PMID:9559670
- Ppp1r14b: (TS21, RNA in situ) PMID:15618518; (TS27, RNA in situ) PMID:15618518
- Ppp1r16b: (TS19, northern) PMID:12638124; (TS23, northern) PMID:12638124
- Ppp4r2: (TS20, knock-in reporter) PMID:24194600
- Prdm1: (TS21, RNA in situ) PMID:15618518
- Prdm10 (PR domain containing 10): (TS24, immunohistochemistry) PMID:20132732; (TS21, immunohistochemistry) PMID:20132732; 1 more
- Prdm11: (TS21, RT-PCR) PMID:19050759
- Prdm12: (TS21, RT-PCR) PMID:19050759; (TS15, immunohistochemistry) PMID:32000999; 1 more
- Prdm13: (TS21, RT-PCR) PMID:19050759
- Prdm14: (TS21, RT-PCR) PMID:19050759
- Prdm15: (TS21, RT-PCR) PMID:19050759; (TS21, RNA in situ) PMID:15618518
- Prdm16: (TS21, RNA in situ) PMID:15618518; (TS27, RNA in situ) PMID:15618518; 1 more
- Prdm5: (TS21, RT-PCR) PMID:19050759
- Prdm6: (TS21, RT-PCR) PMID:19050759
- Prdm8: (TS21, RT-PCR) PMID:19050759
- Prdm9: (TS21, RT-PCR) PMID:19050759; (TS15, immunohistochemistry) PMID:32000999
- Prdx5: (TS21, RNA in situ) PMID:15618518; (TS27, RNA in situ) PMID:15618518
- Preb: (TS27, RNA in situ) PMID:15618518; (TS21, RNA in situ) PMID:15618518
- Prickle3: (TS21, RNA in situ) PMID:15618518; (TS27, RNA in situ) PMID:15618518
- Prkab1: (TS20, knock-in reporter) PMID:24194600
- Prkd3: (TS19, immunohistochemistry) PMID:18439271
- Prkn: (TS22, northern) PMID:15063093; (TS23, northern) PMID:15063093; 5 more
- Prl2b1: (TS22, RT-PCR) PMID:24391757
- Prl3b1: (TS22, RT-PCR) PMID:24391757
- Prlr: (TS22, RT-PCR) PMID:8766947
- Prokr2: (TS19, RT-PCR) PMID:16537498; (TS15, RT-PCR) PMID:16537498; 3 more
- Prox1: (TS21, RNA in situ) PMID:15618518; (TS15, immunohistochemistry) PMID:29877568; 3 more
- Prph (peripherin): (TS22, immunohistochemistry) PMID:22912413; (TS20, immunohistochemistry) PMID:22912413
- Prph2: (TS21, northern) PMID:9330629
- Prrx1: (TS21, RNA in situ) PMID:15618518; (TS17, RNA in situ) PMID:1360403; 4 more
- Prrx2: (TS20, knock-in reporter) PMID:9729491; (TS21, RNA in situ) PMID:15618518; 1 more
- Prss35: (TS21, RT-PCR) PMID:20511563; (TS20, RT-PCR) PMID:20511563; 2 more
- Psat1: (TS21, RT-PCR) PMID:18228065
- Psmf1: (TS20, knock-in reporter) PMID:24194600
- Psph: (TS21, RT-PCR) PMID:18228065
- Ptch1: (TS17, RNA in situ) PMID:11641221; (TS15, RNA in situ) PMID:31733190; 3 more
- Ptch2: (TS23, RNA in situ) PMID:34353359
- Pten: (TS17, RNA in situ) PMID:15031102
- Ptk7: (TS20, RNA in situ) PMID:15019986; (TS16, RNA in situ) PMID:15019986; 1 more
- Ptn: (TS17, RNA in situ) PMID:12124942
- Ptprc: (TS17, immunohistochemistry) PMID:27227884
- Pygo1: (TS27, RNA in situ) PMID:15618518; (TS21, RNA in situ) PMID:15618518
- Rab6a: (TS24, western) PMID:20360680; (TS21, western) PMID:20360680; 2 more
- Rab6b: (TS26, western) PMID:20360680; (TS24, western) PMID:20360680; 2 more
- Rabep1: (TS21, RT-PCR) PMID:12119113; (TS26, RT-PCR) PMID:12119113; 1 more
- Rad50: (TS18, RT-PCR) PMID:15615879; (TS17, RT-PCR) PMID:15615879
- Rad51: (TS15, RT-PCR) PMID:24913804; (TS13, RT-PCR) PMID:24913804
- Raet1a: (TS18, RT-PCR) PMID:8882725; (TS18, northern) PMID:8882725
- Raet1b: (TS18, northern) PMID:8882725; (TS18, RT-PCR) PMID:8882725
- Raet1c: (TS18, RT-PCR) PMID:8882725; (TS18, northern) PMID:8882725
- Rai14: (TS20, RNA in situ) PMID:11042181; (TS23, RNA in situ) PMID:11042181
- Rala: (TS17, RNA in situ) PMID:11025226
- Ralb: (TS17, RNA in situ) PMID:11025226
- Ralgapa1: (TS23, northern) PMID:12200424; (TS22, northern) PMID:12200424; 4 more
- Rara: (TS22, RNase protection) PMID:1334737; (TS21, RNA in situ) PMID:15618518; 1 more
- Rarb: (TS27, RNA in situ) PMID:15618518; (TS22, RNase protection) PMID:1334737; 2 more
- Rarg: (TS21, RNA in situ) PMID:15618518; (TS17, RNA in situ) PMID:20043900; 4 more
- Rax: (TS22, RT-PCR) PMID:11668677; (TS27, RNA in situ) PMID:15618518; 2 more
- Rb1: (TS20, northern) PMID:2671991
- Rbck1 (RanBP-type and C3HC4-type zinc finger containing 1): (TS21, RT-PCR) PMID:20956555
- Rbl2 (RB transcriptional corepressor like 2): (TS17, western) PMID:9019172; (TS20, western) PMID:9019172; 6 more
- Rbm33: (TS19, RT-PCR) PMID:25252942
- Rbp1: (TS22, RNase protection) PMID:1334737
- Rcor2: (TS21, RNA in situ) PMID:15618518; (TS16, northern) PMID:11578870
- Rela: (TS21, RNA in situ) PMID:15618518
- Reln: (TS24, RNA in situ) PMID:12586436
- Rere (arginine glutamic acid dipeptide (RE) repeats): (TS21, RNA in situ) PMID:15618518; (TS27, RNA in situ) PMID:15618518
- Rest: (TS21, RNA in situ) PMID:15618518; (TS27, RNA in situ) PMID:15618518
- Ret: (TS21, RNA in situ) PMID:15618518; (TS27, RNA in situ) PMID:15618518
- Rfc1: (TS21, RNA in situ) PMID:15618518; (TS27, RNA in situ) PMID:15618518
- Rfng: (TS20, northern) PMID:10341080
- Rfx1: (TS21, RNA in situ) PMID:15618518; (TS27, RNA in situ) PMID:15618518
- Rfx3: (TS27, RNA in situ) PMID:15618518; (TS21, RNA in situ) PMID:15618518
- Rfx4: (TS17, RT-PCR) PMID:16893423; (TS21, RNA in situ) PMID:15618518; 1 more
- Rfx5: (TS27, RNA in situ) PMID:15618518
- Rgl2: (TS17, northern) PMID:8710374; (TS25, northern) PMID:8710374; 2 more
- Rho: (TS21, northern) PMID:9330629
- Rhot1: (TS17, western) PMID:29311115
- Rhot2 (ras homolog family member T2): (TS17, western) PMID:29311115
- Rhox4b: (TS21, RNA in situ) PMID:15618518
- Rimkla: (TS20, northern) PMID:21454531
- Ring1 (ring finger protein 1): (TS21, RNA in situ) PMID:15618518
- Ripk1: (TS24, western) PMID:29203883
- Ripk3: (TS24, western) PMID:29203883
- Rlf: (TS21, RNA in situ) PMID:15618518
- Rlim: (TS21, RNA in situ) PMID:15618518
- Rnf10: (TS20, knock-in reporter) PMID:24194600
- Rnf11: (TS21, RNA in situ) PMID:15618518
- Rnf111: (TS21, RNA in situ) PMID:15618518
- Rnf113a1: (TS21, RNA in situ) PMID:15618518
- Rnf128: (TS21, RNA in situ) PMID:15618518
- Rnf130: (TS21, RNA in situ) PMID:15618518
- Rnf135: (TS21, RNA in situ) PMID:15618518
- Rnf138: (TS21, RNA in situ) PMID:15618518
- Rnf14: (TS21, RNA in situ) PMID:15618518
- Rnf141: (TS27, RNA in situ) PMID:15618518
- Rnf149: (TS21, RNA in situ) PMID:15618518
- Rnf167: (TS21, RNA in situ) PMID:15618518
- Rnf187: (TS27, RNA in situ) PMID:15618518; (TS21, RNA in situ) PMID:15618518
- Rnf19a (ring finger protein 19A): (TS27, RNA in situ) PMID:15618518; (TS21, RNA in situ) PMID:15618518
- Rnf2: (TS21, RNA in situ) PMID:15618518
- Rnf20: (TS21, RNA in situ) PMID:15618518
- Rnf220: (TS21, RNA in situ) PMID:15618518; (TS27, RNA in situ) PMID:15618518
- Rnf32: (TS21, RNA in situ) PMID:15618518; (TS19, RT-PCR) PMID:25252942
- Rnf34: (TS21, RNA in situ) PMID:15618518
- Rnf4: (TS21, RNA in situ) PMID:15618518; (TS27, RNA in situ) PMID:15618518
- Rnf41: (TS21, RNA in situ) PMID:15618518
- Rnf44: (TS21, RNA in situ) PMID:15618518
- Rnf5: (TS27, RNA in situ) PMID:15618518; (TS21, RNA in situ) PMID:15618518
- Rnu11: (TS20, RNA in situ) PMID:25492806
- Rnu12: (TS20, RNA in situ) PMID:25492806
- Rnu4atac: (TS20, RNA in situ) PMID:25492806
- Rnu6atac: (TS20, RNA in situ) PMID:25492806
- Robo1: (TS19, RNA in situ) PMID:10433822; (TS17, RNA in situ) PMID:10433822
- Robo3: (TS22, RT-PCR) PMID:22912413; (TS22, knock-in reporter) PMID:22912413
- Robo4: (TS28, RNA in situ) PMID:15226823
- Rock2: (TS14, RNA in situ) PMID:11532918
- Ror2: (TS17, RNA in situ) PMID:14745966
- Rora: (TS27, RNA in situ) PMID:15618518; (TS21, RNA in situ) PMID:15618518
- Rorb: (TS21, RNA in situ) PMID:15618518
- Rorc: (TS21, RNA in situ) PMID:15618518
- Rpl10a: (TS16, northern) PMID:1378265; (TS18, northern) PMID:1378265
- Rpl27a: (TS17, RNA in situ) PMID:15031102
- Rpn1: (TS17, RNA in situ) PMID:14720510
- Rsf1 (remodeling and spacing factor 1): (TS21, RNA in situ) PMID:15618518; (TS27, RNA in situ) PMID:15618518
- Rspo1: (TS20, RNA in situ) PMID:14732490; (TS22, RNA in situ) PMID:37651925; 1 more
- Rspo2: (TS22, RNA in situ) PMID:37651925
- Rspo3: (TS22, RNA in situ) PMID:37651925
- Rspo4: (TS22, RNA in situ) PMID:37651925
- Rtn2: (TS26, northern) PMID:9530622; (TS24, northern) PMID:9530622; 1 more
- Rtn3: (TS26, western) PMID:11990451; (TS22, western) PMID:11990451; 4 more
- Rtn4: (TS27, RNA in situ) PMID:15618518; (TS21, RNA in situ) PMID:15618518
- Rufy3: (TS20, knock-in reporter) PMID:24194600
- Runx1: (TS19, RT-PCR) PMID:25290738; (TS27, RNA in situ) PMID:15618518; 4 more
- Runx2: (TS21, RNA in situ) PMID:15618518; (TS24, northern) PMID:11472836; 3 more
- Runx3: (TS21, RNA in situ) PMID:15618518; (TS27, RNA in situ) PMID:15618518
- Rxra: (TS21, RNA in situ) PMID:15618518; (TS27, RNA in situ) PMID:15618518
- Rxrb: (TS27, RNA in situ) PMID:15618518; (TS21, RNA in situ) PMID:15618518
- Rxrg (retinoid X receptor gamma): (TS21, RNA in situ) PMID:15618518; (TS27, RNA in situ) PMID:15618518; 1 more
- Rybp: (TS28, immunohistochemistry) PMID:16055728
- S100g: (TS23, northern) PMID:7588067
- S1pr1: (TS19, RNA in situ) PMID:18924241; (TS20, RNA in situ) PMID:18924241
- S1pr2 (sphingosine-1-phosphate receptor 2): (TS20, RNA in situ) PMID:18924241; (TS19, RNA in situ) PMID:18924241
- S1pr3: (TS19, RNA in situ) PMID:18924241; (TS17, RNA in situ) PMID:18924241; 1 more
- Safb: (TS13, RT-PCR) PMID:17931718
- Sall2: (TS13, RNA in situ) PMID:18818376; (TS21, RNA in situ) PMID:15618518; 2 more
